Relations of Homo sapiens DENND5B in curated interaction databases, through Pathway Commons

DENND5B interacts with ACTR1A (BioGRID) [PMID 34079125]; ATG16L1 (BioGRID) [PMID 37689310]; DENND5A (BioGRID) [PMID 33961781]; GJA1 (BioGRID) [PMID 34079125]; GRB10 (BioGRID) [PMID 22939629]; HSF1 (BioGRID) [PMID 22939629]; LAMTOR1 (BioGRID) [PMID 34079125]; NTMT1 (BioGRID) [PMID 22939629]; PRNP (BioGRID) [PMID 36543142]; PSMD14 (BioGRID) [PMID 30745168]; RAB11A (BioGRID) [PMID 34079125]; RAB35 (BioGRID) [PMID 34079125]; RNLS (IntAct) [PMID 30456273]; STX7 (BioGRID) [PMID 34079125]; TRIM25 (BioGRID) [PMID 29117863]; VIRMA (BioGRID) [PMID 29507755].